intracellularly cGMP-activated cation channel activity
Macaca mulatta, Gene Ontology annotations

Enables the transmembrane transfer of a cation by a channel that opens when intracellular cGMP has been bound by the channel complex or one of its constituent parts.

Identifier: GO:0005223
Synonyms: intracellular cGMP activated cation channel activity; intracellular cGMP-activated cation channel activity
Parent terms: is a intracellularly cyclic nucleotide-activated monoatomic cation channel activity
Aspect: molecular function
Evidence codes: IBA biological aspect of ancestor; IEA electronic annotation

Genes annotated directly (2):
- CNGA2 (cyclic nucleotide gated channel subunit alpha 2): enables, IBA
- CNGA4 (cyclic nucleotide gated channel subunit alpha 4): enables, IBA

Genes annotated directly: enables, IBA; IEA (4):
CNGA1, CNGA3, CNGB3, ZNF319
